TWIK-related spinal cord K+ channel (TRESK)
Rattus norvegicus, Reactome, Enrichment Map gene sets

Identifier: 10185951
Note: members projected from human orthologs

Genes (1):
- Kcnk18 (potassium two pore domain channel subfamily K member 18)
